Transcription factor: PITX3 (paired like homeodomain 3)
Species: Homo sapiens
Database: ChEA3 tissue library, hematopoietic
Content: genes co-expressed with the factor in samples of this tissue

Co-expressed genes (300):
CTD-2008P7.7, NEK4P1, RP11-444C12.1, KRTAP19-11P, RP11-541G7.4, CST12P, OR3A5P, RP11-32B5.5, TRBV22OR9-2, KRTAP12-2, TAAR9, RP11-802H3.1, APOA4, RP11-12N13.2, AC009237.10, RP11-138C24.2, OR9I3P, ATE1OSP, RPL23AP34, CTB-14A14.1, OR11J2P, BCL2L12P1, CSNK1G3, RP11-19J5.1, RP5-1114G22.1,
LDHAL6B, AC079781.8, CABP2, TMEM235, C2orf72, RP11-492M19.3, OR1G1, RP11-146F11.3, SPAG6, RP11-143H17.1, MTND1P5, MEPCE, RNF6P1, MACC1, IGLVIV-66-1, LTN1, PARP1P2, RP11-1137G4.4, HLFP1, RP11-794P6.2, OR52E4, ATP6V0CP3, EPO, GML, SINHCAFP1,
OOSP2, PPY2P, KRTAP10-11, VSTM1, OR7E10P, HPRT1P2, RP11-546B8.6, RP11-312B18.1, RP11-815I22.1, AC003682.17, CCT6A, EIF4E1B, MTCO1P51, FOXR2, ANGPTL8, COL6A4P1, MTCO1P6, RYR2, RP4-796I17.5, YBX1P8, RP11-108M12.2, DCDC1, KRT18P61, SLCO1A2, FKBP4P7,
L1TD1, RP11-672F9.1, VN1R104P, ZNF492, ZNF442, TRABD2A, CFAP43, ADAM30, RP6-191P20.3, RP5-1004I9.2, TUBB3P2, AP002530.2, RP11-157L3.3, RP5-1051D14.2, RP11-536C10.5, RP11-132E11.3, VN1R51P, RP11-59E19.3, RP3-455E7.1, CTC-327F10.1, OR7A1P, TMEM201, RP5-890O15.3, RP11-415H23.4, CFAP144P2,
GCSHP4, KRT27, OR5D14, RP11-545A16.3, EIF4BP4, TRGVA, ZYG11AP1, RPL23AP90, RP11-102M11.1, FOXB2, EPHA3, LHPP, LECT2, SPRR1A, NPHS2, RP11-395C17.1, FMO5, RPL13AP17, MYH4, RANP7, ATP6V1G1P6, RP11-81H14.4, VIPR2, ZNF786, TRAV23DV6,
CNN2P3, OR5K2, FOXK1, PRSS38, CTD-2623H2.7, TMEM51, RNF19BPY, CCDC172, SLC25A47, OR5AP1P, SMARCE1P2, POTEB2, CICP9, RP4-655L22.4, RP11-204E4.4, RP11-119H12.3, HNRNPA1P62, ST3GAL6, GPHB5, RP11-212D3.2, NPRL3, COL20A1, C2CD3, RP11-529A4.4, RP11-313I2.7,
RP11-205A8.3, MTG2, RP11-1100L3.4, FAM170B, HCN4, CCDC78, GPT2, KLK10, RP11-163O19.8, RP11-98P2.1, GOLGA6A, KRTAP12-3, SUMF2, NIPSNAP1, RP11-490P13.2, EPYC, CBLN2, NINJ2, PSAT1P4, TM2D3, CSPG4P3Y, CSPG4P4Y, CD22, MTND1P36, GOLGA6D,
RP11-323I15.2, CYP21A1P, SLC5A4, MTCYBP8, SUMF1, RP5-947P14.2, NEU3, TAS2R30, ZNF257, RPS8P10, NECAP1P1, GCK, RP11-2J18.1, AFMID, RP11-26H16.4, FUT9, RP5-1108M17.5, RP13-77O11.8, SSX15P, USP9YP9, COX6CP3, POTEB, MAPK4, MPPED1, CNTNAP3B,
FCF1P6, RP11-267M23.6, RP11-12A20.7, RP11-321E2.7, RP11-389C8.1, SAMD4A, RP11-22C8.1, RP11-177C12.4, RP11-327P2.7, ZC3H14, CYP11B1, RP11-983G14.3, CTC-360G5.8, TEX14BP, ARMH4, DECR1, NEK10, GOLGA2P3Y, KRTAP6-3, GALNTL5, PABPC1P6, KCNG4, THOP1, RP11-1082I11.2, NCAN,
OR6C71P, C9orf57, C1orf94, TOR4A, TMUB1, DNAAF1, RP11-410C4.1, OST4, SSX1, CDC6, KRT18P3, RP11-437B10.1, PSMD7P1, AC093106.6, PEDS1, HMGA1P1, RPS26P30, NWD2, SENP8, LIN28AP2, OR4C7P, RPSAP71, MAGEA9B, BARHL1, RP11-805F19.4,
NME5, YDJC, LHX5, THEM7P, DNAI3, WDR83, LONP1, SLC9B1P3, HMGN2P11, RP11-323A7.1, PLB1, SCAND2P, AKR1C4, FBXO24, RP11-697E2.12, ZNF429, PKP3, DCAF13P1, RP11-402K9.1, TMEM54, KRT8P9, RP11-397G17.1, PNPLA4, RAD21L1, TVP23A,
CH17-5A7.1, AGBL5, POTEC, OPLAH, RP11-229P13.2, ZNF672, KISS1R, KIAA2013, BTBD18, ITPKA, TOMM20P4, HAPLN2, REEP6, SOHLH1, FLNC, NHP2P2, RHEBP1, HAUS1P3, RP11-29H23.5, HNRNPA1P6, CBS, SERAC1, BARX2, FOXL2, ERLIN2
